amino acid sensor activity
Drosophila melanogaster, Gene Ontology annotations

Binding to and responding, e.g. by conformational change, to changes in the cellular level of an amino acid.

Identifier: GO:0140785
Synonyms: amino acid sensing activity
Parent terms: is a molecular sensor activity
Aspect: molecular function
Evidence codes: IDA direct assay; IMP mutant phenotype

Genes annotated directly (2):
- CG11596 (uncharacterized protein): enables, IDA (has input S-adenosyl-L-methionine zwitterion; part of cellular response to methionine) PMID:38514639
- Sesn (Sestrin): enables, IMP (has input L-leucine; part of cellular response to L-leucine) PMID:35859173
